microRNA set: AC100830.3
Species: Homo sapiens
Database: miEAA, NPInter mature

microRNAs (1):
hsa-miR-106a-3p
